TRIM28 K562 hg19
Homo sapiens, Enrichr library ENCODE TF ChIP-seq 2015

Set type: target genes near binding peaks of a transcription factor in ChIP experiments
Resource: http://genome.ucsc.edu/ENCODE/downloads.html

Genes (2061):
INO80D, ODR4, ZFP36L1, NENF, RFC1, ZNF112, MEF2D, RHOBTB3, RNU4ATAC, NKAPD1, WASL, UFD1, ACADM, GOLM2, LUC7L2, NDUFA6, SFT2D2, LOC440600, ATP6V1F, ATP5PB, NUP153, HACL1, MIR3610, ANKRD45, SH2B3,
MIR21, OSBPL8, NFXL1, FLJ33065, FAM149B1, BCAS2, SRPK2, HADHB, EVI5, MAT2A, DNALI1, EPRS1, ZNF562, CSTF2T, CHD1L, ISOC2, OR1N2, FH, SPAG8, RBP7, H3C10, LARS1, AP5M1, LOC100129716, IFT25,
IDI1, GTPBP1, ZNF398, AKAP8, CEP250, PHLPP1, HOOK3, CWC25, KLC1, SRSF6, UBAC1, LOC644714, COQ4, MIR4273, ISG20L2, LOC284385, KDM3A, SELENOT, NAA15, SSR3, KMO, SDCCAG8, DGCR11, NSUN4, TPRG1L,
SNORD16, LOC338799, ZC3H10, ZNF846, FOSL1, LCN1, FAM3C, IFI16, GSTA4, ZCCHC4, SNORD18B, ATG16L1, ACTR3C, BRAF, ATF6, FBXO24, APOO, VTRNA1-1, MIR1538, SAMD15, RNF41, PHF21A, MLLT6, ACVRL1, CXorf58,
TM2D1, SNORD115-2, POLG, C1orf35, UHMK1, TMEM63A, H2BC11, HNRNPU, SMG7-AS1, METTL2B, RPS8, TLR6, EAF2, RBIS, TOR1AIP1, RBM12, ACSM3, KIF2C, TPST2, FUNDC1, KMT2E-AS1, LUC7L3, DNAJB4, FSBP, OXSM,
ALG9, MPP3, LOC100132356, C1orf174, SCARNA27, RANBP10, LOC253039, COASY, SNORD79, LOC100306975, STAG2, PAXX, MROCKI, SIVA1, GTF3C4, TTC23, RABGGTA, LYPLAL1, MIR19A, DDX46, TMED8, SEC61A2, OR2T1, CT45A6, MIR663A,
IMMP2L, CSNK1G3, PPBPP2, SNHG7, SLU7, NOL7, DLAT, LOC100289561, MS4A2, NPM1, SCLT1, H1-2, SARS1, TOE1, ZNF117, TMEM126A, INTS5, DPY19L3, TPD52L1, SNORA81, HSPA5, LOC284801, GP1BB, POLR1H, SSU72,
TASOR2, KLHL27, POM121C, KDM1A, LIAS, CLCN6, PPM1F, DYNLT4, MTIF2, GAB2, OIP5-AS1, NDUFB6, DDX1, ST20-AS1, MRPL40, LRRC40, LOC643770, MCC, CEP170, CCNH, PSMD3, GDF15, PDCD2, TNKS, NEDD1,
KCTD5, SYNGAP1, DERL1, CDC20B, RNU6ATAC, LINC01011, RPL31, PGM2L1, MAK, ANKMY2, NKIRAS1, PLEKHA8, RGS5, SYF2, ADAR, UQCC3, NUP214, SYCP2L, RLF, NIP7, MIR4706, SLC25A1, NPAS4, LOC100506321, CELA2B,
EMC3, IPO13, H3-3A, DHX37, SREBF2, H2AC4, LTN1, TINF2, TOP2B, HPD, ARID1A, MAEA, SNORD76, TDRD7, H2BC13, LPXN, ZNF767P, MIR636, OR52A5, CAT, UTP25, LCA5, SRSF5, YTHDC2, C5AR2,
IPO7, CSRNP3, MNS1, ABT1, TM7SF3, SNORD43, TOMM7, MIR3143, DDX23, ZSCAN12, FKBP14, CLECL1, TRPS1, LRRC28, RHOV, APBB1, MARCHF6, LOC100133612, TM4SF19, TMED4, UBE2F, MS4A3, ERMARD, CCT8, SH2B1,
SNHG32, TNK1, JMJD1C, MYLIP, LOC100128098, FRG1, KLHL20, NDUFC1, SRSF8, LOC100130557, MAF1, PIGB, SLX9, UFSP2, WASF2, STYXL1, TBC1D31, RNU12, ZNF184, IREB2, RAB11FIP1, CNOT4, PRSS38, RAB34, MRPL16,
MED15, SLC30A7, HINT2, DDX20, MFAP1, B3GALNT2, PPP1R3A, NBPF1, GABRA1, GTF2A2, MAML1, ZMPSTE24, FTH1, VCPIP1, TTC32, MRFAP1L1, MIR23A, CERT1, NMNAT1, INTS4, LOC100133315, KIFBP, SNORA4, ATP1A1, SASS6,
MIR215, NUP107, SUPV3L1, MTHFD2, FAM114A2, LOC388796, OPN3, VAPA, POFUT3, ZNF143, CFDP1, MIR4685, FZD9, MAGOH, SSH1, MRPL1, ACBD6, PSMD14, HCG11, MIR4442, RPS3A, MIR27A, ST7, BLOC1S5-TXNDC5, LOC100507564,
C1RL-AS1, DCTN4, AKAP10, GSTCD, CALR, TWF1, H2AC11, C8orf44, UBE2L3, PLEKHA3, BAZ1B, H4C5, RB1CC1, GOSR2, RPL23, TMUB1, ATP5MC2, PPP2CA, MOB1B, TIPARP-AS1, GRPEL2, INMT, DYRK1A, MRTO4, PGK2,
RBM28, POLE4, SNORD48, ZCCHC9, KRTAP10-11, ITGAV, SREK1, RASSF3, LEPROTL1, MIR4422, IER5, STON2, FEM1B, NSL1, SCAND1, KRTAP10-6, RAB30, LOC256880, LOC387647, BTD, SPEN-AS1, RNF6, H2AC6, PDE11A, PDCD6IP,
PCMT1, STXBP3, MIR4727, SLC25A40, GLO1, MIR30D, EIF2S3, NEK8, ZNF428, AKT1S1, GDAP1, ARF5, UBXN4, PSMD9, STAT3, LOC100507537, RPL10, KRTAP13-3, DUS3L, MIR3687, SNIP1, FUCA1, TTC3, MAN1A2, SNX5,
IGSF3, WDR27, LOC729013, NUMA1, SNORD26, BICD2, ADK, FN3K, ARRB2, SNORD45C, LOC728066, ISCU, PSME3IP1, TPRKB, KAT5, NBPF10, SPSB2, HNRNPA1P10, DPM3, TNFSF9, TUBA1C, PPIG, HNRNPDL, SNORD50A, NALF1,
CUL5, ADNP, MOV10, RAN, H3C7, CRLF3, SNORD45A, ABCA7, UROD, TRAPPC4, TLCD1, SKP2, SNORA56, HMGN3, FAM78A, SLC27A4, GPR22, EIF1AD, RRM1, TBC1D13, CCT4, SNORD12C, HNRNPR, WHRN, H4C8,
YEATS4, NAPEPLD, RANBP1, SEC24C, MMAB, RPL32P3, TOR1AIP2, USP48, CLCN3, SNHG3, KMT2E, NDUFAF4, MED18, BACH1, MGC16703, ZNF691, KCTD6, AIRIM, ZBTB44, FAM20B, SPATA9, KIF13A, ANPEP, WARS2, BIRC6,
TYW3, OR1F1, H2AC25, TOP3B, RTCA, RPAP3, DDB1, VPS37D, MTMR8, KIAA1586, ZNF683, PRH1-PRR4, NDUFC2, GTF3C5, TMED1, PDE4A, RAB5A, PCF11, CHEK1, HIPK3, WDR77, PDZD8, P2RX6, MIF-AS1, MIR130B,
METAP1, ALKBH2, MTF1, BSDC1, PKMYT1, ATAD1, HMGCS1, ZDHHC2, NEAT1, RPS14, USP32, GORASP2, ARHGAP1, CARF, DGUOK, CFL1P1, PRAME, TMBIM4, PURG, LTA4H, ZNF263, CYREN, EPHB4, GCLC, FMO9P,
MED11, ABHD18, SGO1, RCCD1, H4C3, REEP3, SNORA17A, LOC100130581, FBXL21P, LRG1, CKLF, SFMBT1, KLF16, LOC652276, KRR1, TIMM10, DHX38, RBBP5, WDR74, CBX5, MIR4469, AUNIP, NBAS, DMAP1, CSNK1A1,
TMEM263, ANP32E, CRADD, RPS12, METTL25, IQSEC1, TAF11, MIR3656, H3C4, ABHD5, ALOXE3, EXOC4, USP10, TRIM59, SPEN, ZNF436-AS1, SMC6, HEMK2, C6orf52, LOC100507557, DIMT1, TRMT44, RBM25, ATP23, TRMT11,
RAB29, SNHG29, DEK, SERPINB1, SNORA61, WDR70, CDC45, RPS29, SETD1B, TSPOAP1, DRC9, RAB3D, ZNF37BP, CYB561A3, MIR3661, NAPSB, SNORA33, C10orf71, PABIR1, MIR19B1, RPL36A-HNRNPH2, COMMD2, DFFA, THAP7, TBC1D20,
ZRANB2, CDCA8, GLS, VPS33B, QKI, NRBP2, MAN2A1, RSL24D1, SRSF7, H4C14, MIR92A1, UBE2T, EMC1, DHX8, RPLP0, TSEN15, DCPS, NRF1, RNU11, ZNF425, KANSL2, SRSF11, CBR1, MKS1, TRAF7,
DDX31, RBM4, ATP5MF-PTCD1, HNRNPA0, ATP6V0E2, SDHA, TIMM17A, CTSC, TCF12, LOC151475, RPL22L1, MASTL, APOBEC3B, MFSD8, PDE4DIP, NBR2, ARHGEF12, CHCHD2, SFPQ, CFAP68, SF3B3, EPS15L1, GYPB, ZNF300, PKD2L2,
GNB1L, RPLP1, ZNF335, SLMO2-ATP5E, SAR1A, TMPRSS12, LOC100292680, HNRNPA3, TUBG2, ZNF195, S100Z, MVK, C6orf120, NUCKS1, PMCH, METTL6, SMG8, AP3S2, C1D, ZFP91-CNTF, SLC16A1, BLM, JARID2, LTO1, DYNC2I2,
SNORD2, NEK2, AGBL5, EPM2A, FMC1, CRY1, ECD, CCNI, H2AC12, NOS3, LOC100287944, H3-3B, SNORD31, H2BC26, MIR3190, MRPS22, BTG3, CCDC47, ZNF397, ST6GAL1, ZSCAN12P1, MIR4781, POLR3A, SHOC2, PRPF38A,
ZSCAN31, FUZ, ZNF501, RSBN1, MIR4521, UBE2F-SCLY, CARD6, RPS25, EPS15, NDUFS7, BTG1, ENKUR, TRUB2, SNORD78, ZNF436, MIR1296, RNF43, ALDH9A1, DNAJC11, DCAF7, SNORD12, TMEM63B, SART3, BLMH, TERC,
PNISR, RPE, TAF7, CNOT2, GAB3, YME1L1, MIR3191, TMEM59, TRAF6, SNORD75, ZNF561, SMIM12, FAM13A, ARHGAP39, CIAO3, MARCHF7, SUMO2, FAM133B, SLC29A2, POLDIP3, BMP2K, SLC9A1, CRISP3, ATL3, TPGS1,
XKR9, LCLAT1, TSNAX, LINC01547, NUP205, MIR658, MRPL38, NUP54, LOC401320, CIDECP1, CHCHD4, FANCA, LOC100499177, SPTY2D1, DSCR4, LYSMD3, RGL1, YTHDF2, KBTBD2, ACOX3, ZNHIT6, WDR25, MALAT1, POC1B, TNFAIP3,
LOC644246, GCC1, PSMD5, STAT6, DDAH2, HLA-E, SNORA44, FAM216A, UQCRC2, RAD54B, MTMR2, KDM8, GNAI3, CD47, HIRA, ZCCHC7, PDIA4, ZNF280B, ANAPC7, DIDO1, SNORD115-3, KCTD3, SYVN1, HCN3, YWHAG,
RPS20, JAGN1, OR52N4, ZCWPW1, RNF187, KMT2A, TRMT1, TP53BP2, SNX13, KAT7, CFAP157, ZBTB35, SHF, HECTD3, ALDH4A1, RNF32, EEA1, LZIC, VCL, HEXIM2, MTHFR, PRRG2, MST1P2, PLEKHF2, UBAP2L,
UBR4, GBA1, LOC100128822, NEIL3, RPS15, SLC35E3, MIR4255, CALCRL, CCR7, OR52D1, EPCIP-AS1, IQUB, GEMIN8P4, POLR1G, SNORD77, MCCC2, LOC401109, RP9P, ADGRV1, GID8, CLIC2, TRAPPC9, FDXACB1, TMEM138, ZNF718,
LOC100630918, MFSD11, CCDC112, ZNF446, MIR4514, YDJC, UQCRQ, ATF5, SF3A3, MDC1, ANKS6, SUGP2, POLK, RBBP6, USP47, CLVS1, YJU2B, DNAJC7, KRTAP10-5, NUP35, TNFSF4, SECTM1, MAD2L1BP, C4orf33, FUCA2,
SLC11A2, PHAX, PLEKHA5, LDHA, LSG1, GGNBP2, PI4KA, MFAP3, S100A4, WDR4, RSPRY1, FBXO4, WRN, AFG1L, EXO1, TBC1D17, CDK5RAP1, USP3, BPNT1, EIF1B, NXT2, SAE1, PPP6R3, GSTK1, HMGA1,
SSBP1, BMF, CDK12, BMS1P4, ZSCAN30, TFB2M, MIR17, H3C12, MTR, FAM234A, PACS2, PIGW, TLCD4, H2BC12, KHDC4, LOC729444, MLH1, RPL11, DCAF11, CRNKL1, HIKESHI, SNORD44, DORIP1, CCDC59, XXYLT1,
MICOS13, GMPS, CD84, MAPK8, MIR449C, HSD11B1L, SCCPDH, RPLP2, CEP95, VAPB, H4C9, KCNH4, TSNAX-DISC1, SELENOF, FMR1, LOC100506012, NCOA4, UBE2B, ESYT2, EEF1B2, MED30, PIK3R3, UGCG, DCPH1, CR1L,
LOC648691, DSCR8, HMBS, UBXN10, NFAT5, RFX2, MIR663B, RIPK2, NUDT19, SDCBP, EIF3H, PEX12, HADHA, MED7, ACTR1B, SEM1, DNAJB6, AKAP11, ZNF114, SNORA70G, FOXK2, ADAMTSL5, MYBPHL, FADD, LOC642846,
GBA1LP, PLAAT5, CCDC91, CCDC81, KMT5C, IQCB1, SNORD12B, RTL10, RAD54L, STX16-NPEPL1, MTX2, LOC100506649, HSP90AB1, INTS2, ZNF271P, ZNF611, SIRT2, SNX16, RBM22, GNL3L, BLVRB, SMU1, ZSWIM7, RINT1, SLC30A1,
SCGB1C1, ALG10, TUBA1B, OGT, BICD1, MAPK1, RABGGTB, TBC1D19, RPL32, MIR4515, ACP5, SNORD18A, SNORD104, SOSTDC1, THOC2, SUN1, ZBED5, EEF1G, CCNT1, NFE2L2, FRG1BP, ANXA1, CENPL, ST20-MTHFS, STT3B,
FKBPL, MIR3175, RAB2A, CMPK1, ATP6V0A1, CANX, MED23, MATR3, EIF1, RPL13AP5, LOC440700, GPN3, WDR11, COG4, KXD1, STAU1, PPIA, NCOA7, H2BC8, LOC401431, PAFAH2, HS2ST1, MS4A4A, CHAF1A, CENPU,
CRTC1, C3AR1, USP6NL, SUGT1, PGGT1B, GNG5, SNORD49B, TOMM20, FAM135A, RPS7, SNORD74, RAP1A, PIAS3, HEPH, PPIL1, STX16, NTS, RPL4, ABCB10, RMDN1, NDUFAF1, AHI1-DT, PTPN11, ZBTB40, CHURC1,
TBC1D5, SNHG1, YJU2, PAXBP1, THAP9, BBIP1, NASP, PRDM1, H2AZ2, SNORD27, SPOCD1, MIR3917, HMGXB3, MIR548F4, DPP8, SNORD45B, GOLIM4, RILPL2, H2BC9, IL4I1, FBXW2, FKBP7, LEP, TMEM170A, RSPH3,
SNX15, LRTOMT, MIR18A, RIC8B, STMN1, RNF182, IRF2BP2, CD55, C5orf34, DPH7, TXN2, G6PC3, ZFYVE16, LYRM9, PARK7, CYCS, HIGD2B, ARRDC3, C19orf44, APAF1, LARP4, CYP17A1, RPL9, RCC1, RNF207,
OR4K14, MIR4750, ARIH1, ZKSCAN3, ZNF684, HERPUD1, SCMH1, HNRNPH3, LOC644656, MIR4461, TCP11L1, SNAP23, DCLRE1B, MORF4L1, H2AC13, HYCC2, PTTG1, EXOC1, HMGN4, SIRT5, KLHL22, IP6K2, CEP83, KRTAP20-4, NUDT13,
DCAF17, TIGD6, USPL1, ZWILCH, ST6GALNAC1, C1orf74, COPA, LTAP1, PPIL2, ODAD4, TDP2, MICOS10-NBL1, MIR449B, NBN, SNORD55, ZRSR2, TMEM209, RPL36A, DNAJB12, HSD17B4, PAK1IP1, LOC100630923, CAND1, PSMB2, ZNF426,
EXD1, TMEM41A, EIF2B2, MACROD1, SPDEF, TPR, GADD45A, PIGC, CETN3, ZNF93, HNRNPD, LOC148189, SUCNR1, DMXL1, AGA, MYL12A, AARS2, BLOC1S5, INO80C, GYPE, LBR, TXNL4B, PGD, TMEM259, DOCK8,
DDX18, REX1BD, SNORD65, PRKAR1B, MIR186, SNORD50B, ATF7IP2, ZCCHC10, CDKL3, DHCR7, ZNF280D, BSG, SLC7A11, USF1, MLL4, AZI2, SEC22B, RAB11A, PRKDC, ZNF460, MIR30B, NABP2, LIN9, LINC00273, DUSP12,
MIR3189, MROH7-TTC4, LEMD3, CRISP2, AIFM1, LZTR1, ARF4, SUCO, MPLKIP, MAP3K4, TRMT5, NCSTN, EGFL7, TFPI, H2AC20, LOC153684, TRMT13, SNHG4, TP53RK, CARD8, RNF170, SS18, DRC8, LOC284751, ARID1B,
COPS2, MIR15A, CSDE1, SECISBP2, SNRNP25, FAAH, ZNF12, MMACHC, NFYC, DESI1, SEC31A, TMEM43, BRWD1, UBA2, MCM4, MRPL19, XCR1, PSMB3, RHEB, AK2, CDC50A, TPI1P2, FLJ40852, ABCA9, PPP3CC,
RFX1, MIR3684, SLC38A10, CCDC116, SDF2L1, DYNLT2, LOC100526771, ANLN, AGGF1, NUP62, BTBD19, PTPN23, TKFC, PSMG3, LACTB2, TMEM69, LINC00272, SPTBN4, SLC35D4, VPS51, MDM4, TRA2B, CPQ, TMEM131L, WDR12,
NDUFS1, FRRS1L, SLC38A6, LOC100506804, MIR484, SNORD54, H1-4, ACYP2, FAM53A, BRK1, NFYA, LOC100289511, ORC1, ADAM17, HIGD2A, TNFRSF1A, SSBP2, PHF12, DCTN6, ING3, LOC100131733, NVL, SP3, C1orf159, FOXN2,
NAT10, FNDC3A, RABEP2, LATS1, TUT1, LOC643723, DONSON, SNORA16A, MIR3648-1, SPRYD4, COTL1, GTF3C2, STAM2, RAB1A, TBL1X, ARMC3, MIR3912, LOC100506462, EML2, ARCN1, POLR3E, RPL41, SDHD, FGL1, SRFBP1,
YPEL3, PLEKHB2, TCP1, KCTD9, PBLD, DXO, AP3M1, MRPS16, CHORDC1, VNN2, SDE2, ZBTB6, LOC100507250, NKIRAS2, TLE2, OR4K17, PURB, LOC100132273, SNORD72, TSPYL4, ANKRD54, ADSS2, OR2M7, C1orf185, YBEY,
ELP4, NDUFB9, DLK2, DDX5, MACO1, CCDC163, GPBP1, H2AC8, C8orf44-SGK3, LSR, SAMSN1, AGBL3, CRYZ, DHDDS, HILPDA, COL9A2, SLC25A38, PABPN1, EZR, PSMC1, SELENOI, CASS4, THNSL1, EXOC5, SMARCD2,
HNRNPC, CMC1, DNASE2, BAAT, C22orf39, SRSF4, DNAH14, CEP76, ADGRF3, ELMOD1, NOL11, TBL1XR1, LOC84989, ANO8, LRRC8B, SETX, LETM2, MIR1248, GSPT1, RNF5P1, ILF2, SPATC1L, ZC3H15, PTOV1, DUSP23,
BAZ2A, PRMT5, ZNF510, MIR1279, RMND1, TRAPPC3, NEMF, RPL3, BANF1, USP30, LOC100507217, NUTF2, ZNF326, RABGAP1, FASTK, KATNA1, SNORA71D, OR6K2, CCDC90B, CEP85L, SNORA14B, CATSPERZ, GEMIN7, GLUL, LOC100130298,
BRCA1, NDE1, MRPS23, EXO5, SMCR9, HDAC1, PPT1, CDK4, YTHDF3, REXO4, TMX1, LOC100506233, PIH1D2, SNORD101, ATP5MF, MICOS10, ZNF595, EEF1A1, C11orf65, DNAAF5, POLR3K, RGL2, AGRP, RPS15A, LOC647323,
GPATCH2L, MTDH, RPS26, RAB18, SRSF2, LOC650368, MIR20A, SPG7, PPP1R15A, TMEM242, MIR16-1, BLTP3B, BRIX1, H2AC7, TATDN1, OPA3, IWS1, BMS1, H2AC21, TTK, MIR586, POLR3B, TAF5, PCP4L1, AGAP3,
GIN1, TOMM34, MIR449A, NAA11, WNK1, PUS10, TIPARP, HAUS3, STOM, ZNF780B, PHF13, MIR4280, NGLY1, RNF130, CAHM, SNORD25, MPP1, POGLUT3, ELOA, MKRN2, EIF3E, MANBAL, PTK2, FSIP1, UBC,
CBX1, RAP1GAP, ZKSCAN2, H2AC17, SWAP70, COL19A1, NOSIP, WARS1, CTNNAL1, TMEM123, LMBRD2, GABPB2, P4HA1, MAPK1IP1L, CSRNP2, RPL26, ZNF439, LOC643201, LOC285375, IARS2, SLC39A10, SNORD30, SELENOH, BMPR1A, FAABTP,
SLC35F5, ARMC6, MAN2C1, CBX3, RABGAP1L, METTL14, SSB, ATG4B, DUSP1, AIM2, SORT1, SCARNA2, DDX42, SLC25A37, NADK, UCHL5, LOC144486, SNORA21, INMT-MINDY4, RAB21, EVI2B, SHARPIN, CDC7, MIR194-1, NDUFA11,
PPCDC, CMBL, THEM4, MIR3676, HNRNPH1, ATXN7L3B, NME2, H3C2, EPB41L4A-AS1, NOP16, MARF1, MKRN1, PRPSAP1, NPL, H2BC17, DDX39B, TMEM156, SPAG5, SIRT7, SLC30A6, CPSF1, YIPF1, ZNF200, ZFAS1, DDX11L2,
PCM1, EPM2AIP1, ELFN1, GARS1, PPP1R15B, CCNG1, OR2AT4, TRMT2A, SRSF3, NUF2, MATCAP2, EID1, ASNS, SACK1A, ZDHHC24, ST20, RANBP9, PTPMT1, RPL18, SNORD22, LOC100505687, COX7A2, SNORA17B, CDC5L, SETD5,
STING1, SND1, MRPL20, SLC71A1, TPCN1, SNORD29, NDUFS4, SNHG6, KIF14, FSCN1, XRCC2, SLC4A1, PSMB7, NUCB2, CDK10, RNF121, TM4SF19-DYNLT2B, MRPL18, CUTA, MRPL36, LINC00113, TNPO3, KDM4A, KLRC1, ZFP91,
ACOT13, MRPS21, CYP7A1, HSD17B11, ZNF280A, ASCC2, RAB23, LOC401397, VPS37A, NT5C3A, VRK2, METTL13, PPOX, BAZ2B, LRRFIP2, GAS5, CA1, FER, OR51B5, EPHX2, ACTL8, SNORD42B, MDH2, RUVBL1, HNRNPA1,
AURKAIP1, TMPO, MRPS18A, YWHAH-AS1, RAD21, EXOSC10, TCEANC2, H2BC21, DEFB114, CHURC1-FNTB, RBM3, PEX13, MTFR2, FBXO30, DMAC2L, KLF14, RNF145, DRC10, LOC440944, OSGIN1, IMMP1L, UTP3, MLLT10P1, LOC255512, HNRNPF,
CEP72, H2BC7, NLRP6, RMC1, ETFA, PUM1, SNORD49A, INTS12, NR1D2, ZNF850, SNRPE, PPP1R13L, OGFOD2, EPB42, SNRPB, TOMM40, MEF2A, DPY19L4, SNORD46, ERAL1, ZNF740, LOC100131067, DDX10, SRSF10, CACYBP,
SNORD114-20, CYP20A1, PDE7A, ZNF35, SDHAF3, CEP350, GTPBP3, ELP6, ZBTB37, ARL6IP6, MCM3AP, LOC285819, ARG2, RPRD1A, TRIP4, NDUFC2-KCTD14, ERCC1, FBXL17, KRT3, ZNF663P, H3P6, PSMA5, NDUFS6, CHD2, ZNF408,
SPAG5-AS1, GPBP1L1, SNAP29, DYNC1LI2, TRIM44, SPTA1, RBM15, ZNF770, SEH1L, HDAC6, MEPCE, CALR3, CALM2, AGPAT1, UBE2D2, SRI, PGBD1, CLPB, CREBZF, BCAT1, UGGT1, DARS2, H2BC4, CBLL1, WBP1L,
FUBP1, PDP2, ZNF239, ZNF32, RAB3IL1, DBF4, UBE4B, TCHP, PSMG3-AS1, RPL13A, LOC90246, POC1B-GALNT4, CLSPN, EIF4A2, LOC145783, PHF14, LOC100506305, VTRNA1-2, THG1L, CFAP69, MAD2L1, SSMEM1, C12orf57, DNAJC18, GGCT,
PRPF40A, RBM33, LRIF1, CARD8-AS1, LOC283089, SUGCT, MIR142, CAP1, PARD3B, SNORA7A, CCDC97, IL10RA, PNRC2, GINS3, RPL15, ARL5A, OSBP, HNRNPA2B1, RPL37, METTL8, STRIP2, CCRL2, AHI1, OARD1, APOM,
CSAD, FANCD2, SNORD28, ZNF274, CCDC71L, RAD21-AS1, B3GALT4, IFT88, FAM241A, IKBIP, SNORA63, RAD1, ANKRD62P1-PARP4P3, VTRNA1-3, CEP85, NUDT9, DNAJB2, ANAPC4, PIGP, SNHG12, ART1, HEXIM1, PLSCR2, AP4B1, SPHK2,
FASTKD1, GTSF1, SNORA38, INTS10, ICE2, SCAP, CD164, LOC100506810, FAM53C, DENND4A, TSC22D4, UBAP2, LOC339290, TFB1M, TSNAXIP1, SRL, SNORA52, CENPF, PRMT1, CPNE1, ATG101, C6orf89, MIR301B, ZNF322, ATP1A1-AS1,
MRPL17, DQX1, DSTYK, BBS4, CEP164, MYO19, GEN1, CFAP20, H2AZ1, PRRT1, MEAK7, AASDH, INKA2, CNOT7, ADCK5, COG8, DNAJC3, MSH4, CNST, EIF4G2, IFT54, SRSF1, MTMR10, ZNFX1, RFFL,
HDAC2, C11ORF48, BTBD1, XRCC6, HSPA9, OR2T8, CDIP1, THAP4, LOC100288842, WDR89, NKAPP1, ZNF134, EAF1, ALDH3B1, MIR148B, REXO2, COMMD10, H2BC5, THAP7-AS1, SNORD100, BCL2L13, TIMM8B, ADAM15, DNMT3B, TTC14,
GALNT4, SLC3A2, USP44, U2AF2, PRELID3B, ZMYM6, RBPJ, AMD1, FUS, NLE1, FEM1C, CALU, TEX10, RRP15, PSMC2, VMAC, MIR17HG, ARRDC2, RBM39, CITED2, SARAF, GAL3ST4, PDE12, RNF32-DT, ZBTB17,
SUB1, MRPL11, HNRNPLL, FKBP8, MAPK14, SNORD60, USP11, RPS6KC1, CCNL1, COX7B, GALK2, OR10H3, LOC100129361, SACM1L, SNORA70, CRKL, CCDC174, TATDN3, BPIFA2, MAP3K7, LOC730159, LRCH4, LOC653486, BRWD1-AS1, TMEM167B,
UTP11, SNHG5, PRIM2, F11R, COX16, GYPA, NOB1, MCM3, NQO2, SEPHS2, MTMR9, PJA2, ZNF792, RAB1B, LRRC61, MRPS33, GTPBP2, PHF19, ZNF83, FNIP1, ZFP69, CENPT, PIK3CA, MIR3918, GPHN,
PPP6R1, CKLF-CMTM1, TRIM38, LINC00526, COPB1, RIT1, SPMIP3, CABIN1, SVIP, IPO4, SAGE1, SNORA50C, NFKBIB, LYPD3, LINC00304, AGPAT5, ABHD3, MSMO1, ZC3HC1, RIMOC1, TBCE, ATP6V0D1, LOC100128076, PLEKHG2, TTI2,
SNORA13, LOC387895, TES, CRBN, GNB2, DCP1A, BCLAF1, RPL23A, LMLN, MRPS5, DDX19B
